GO term: negative regulation of cytokine production involved in inflammatory response
Species: Xenopus tropicalis
Database: Gene Ontology annotations
Description: Any process that stops, prevents or reduces the frequency, rate or extent of cytokine production involved in inflammatory response.
Identifier: GO:1900016
Parent terms: is a negative regulation of cytokine production; is a regulation of cytokine production involved in inflammatory response
Regulates: negatively regulates cytokine production involved in inflammatory response
Aspect: biological process
Evidence codes: IBA biological aspect of ancestor

Genes annotated directly (1):
- macir (macrophage immunometabolism regulator): involved in, IBA
